Organism: Homo sapiens
Source: DSigDB
Evidence: approved drug, PubChem bioassay activity

Targets (24):
- GABRA6 (gamma-aminobutyric acid type A receptor subunit alpha6)
- ESR1 (estrogen receptor 1): Potency 45.8084 uM; Ratio Potency (uM) 51.3979 uM
- GABRQ (gamma-aminobutyric acid type A receptor subunit theta)
- GABRA3 (gamma-aminobutyric acid type A receptor subunit alpha3)
- NR3C1 (nuclear receptor subfamily 3 group C member 1): Potency 45.8084 uM
- GABRE (gamma-aminobutyric acid type A receptor subunit epsilon)
- GABRA4 (gamma-aminobutyric acid type A receptor subunit alpha4)
- GABRA1 (gamma-aminobutyric acid type A receptor subunit alpha1)
- NR1H4 (nuclear receptor subfamily 1 group H member 4)
- GABRG1 (gamma-aminobutyric acid type A receptor subunit gamma1)
- GABRB1 (gamma-aminobutyric acid type A receptor subunit beta1)
- GABRB3 (gamma-aminobutyric acid type A receptor subunit beta3)
- GABRA5 (gamma-aminobutyric acid type A receptor subunit alpha5)
- GABRD (gamma-aminobutyric acid type A receptor subunit delta)
- AR (androgen receptor): Potency 21.3138 uM; Ratio Potency (uM) 22.1476 uM; Potency 40.8268 uM; Ratio Potency (uM) 42.424 uM
- NFE2L2 (NFE2 like bZIP transcription factor 2): Potency 32.1512 uM; Ratio Potency (uM) 42.8743 uM
- TP53 (tumor protein p53): Potency 57.1738 uM; Ratio Potency (uM) 57.1738 uM
- TDP1 (tyrosyl-DNA phosphodiesterase 1): Potency 23.715 uM
- PPARG (peroxisome proliferator activated receptor gamma)
- GABRB2 (gamma-aminobutyric acid type A receptor subunit beta2)
- GABRG2 (gamma-aminobutyric acid type A receptor subunit gamma2)
- GABRP (gamma-aminobutyric acid type A receptor subunit pi)
- GABRA2 (gamma-aminobutyric acid type A receptor subunit alpha2)
- GABRG3 (gamma-aminobutyric acid type A receptor subunit gamma3)

Compound: prazepam
